# PMC7471622-mmc5.xlsx-down With Age Toddler adult-Unnamed 10

Organism: Homo sapiens
Source: Enrichr library Rummagene signatures
Set type: gene sets mined from supplementary tables of open-access papers
Resource: https://rummagene.com/

Labelled down (26):
NRM, MT2A, PRKD1, MT1X, HSPA8, STON1-GTF2A1L, TLCD2, TNC, VANGL1, H2AC8, ARAP2, ATP6V1G2, MOB3B, H2AC4, HCN3, HSPA1B, STON1, CLTRN, PRC1, HFE, OAS3, VASP, ERO1B, PNPLA7, BARD1,
KCNT2

Study: PMC7471622
